erythropoietin-mediated signaling pathway
Macaca mulatta, Gene Ontology annotations

The series of molecular signals initiated by erythropoietin (EPO) binding to the erythropoietin receptor (EPO-R) on the surface of a target cell, and ending with the regulation of a downstream cellular process, e.g. transcription.

Identifier: GO:0038162
Synonyms: EPO-R signaling pathway; erythropoietin receptor signaling pathway
Parent terms: is a cytokine-mediated signaling pathway; part of cellular response to erythropoietin
Aspect: biological process
Evidence codes: IBA biological aspect of ancestor; IEA electronic annotation; ISS sequence or structural similarity

Genes annotated directly (2):
- EPO (erythropoietin): involved in, IBA; IEA; ISS
- EPOR (erythropoietin receptor): involved in, IBA; IEA

Genes annotated directly: involved in, IEA (4):
- KIT (KIT proto-oncogene, receptor tyrosine kinase)
- RHEX (regulator of hemoglobinization and erythroid cell expansion)
- JAK2 (Janus kinase 2)
- STAT5B (signal transducer and activator of transcription 5B)
